GO term: metallopeptidase activity
Species: Xenopus tropicalis
Database: Gene Ontology annotations
Description: Catalysis of the hydrolysis of peptide bonds by a mechanism in which water acts as a nucleophile, one or two metal ions hold the water molecule in place, and charged amino acid side chains are ligands for the metal ions.
Identifier: GO:0008237
Parent terms: is a peptidase activity
Child terms with annotated genes: metalloendopeptidase activity (163); metalloexopeptidase activity (56); metal-dependent deubiquitinase activity (5)
Aspect: molecular function
Evidence codes: IBA biological aspect of ancestor; IEA electronic annotation; ISS sequence or structural similarity

Genes annotated directly (1):
- brcc3 (BRCA1/BRCA2-containing complex subunit 3): enables, IEA; ISS; IBA

Genes annotated directly: enables, IEA (133):
accsl2, adam10, adam11, adam12, adam13, adam15, adam17, adam19, adam22, adam23, adam28, adam28.2, adam28.3, adam28.4, adam33, adam9, adam9.2, adamts1, adamts10, adamts12, adamts13, adamts14, adamts15, adamts16, adamts17,
adamts18, adamts19, adamts2, adamts20, adamts3, adamts4, adamts5, adamts6, adamts7, adamts8, adamts9, amz2, anpep, aopep, astl, astl2a, astl2b, astl2c, astl2d, astl2d.2, astl2d.3, astl2d.4, astl2d.5, astl2f, astl2g,
astl3a, astl3a.3, astl3b.2, astl3b.4, astl3c, bmp1, cops5, cops6, dpp3, ece1, ece2, ecel1, eif3f, enpep, erap1, lnpep, LOC100488711, LOC100489571, LOC100489735, LOC100489842, LOC100491214, LOC100491547, LOC100491788, LOC100493912, LOC100496745,
LOC101731804, LOC105946018, LOC105947635, LOC108645256, LOC116407833, LOC116408605, LOC116408897, LOC116408899, LOC116410254, lta4h, lvrn, mep1a, mep1b, mipep, mme, mmel1, mmp1, mmp11, mmp13, mmp13l, mmp14, mmp15, mmp16, mmp17, mmp19,
mmp19l, mmp2, mmp20, mmp21, mmp21l, mmp23b, mmp24, mmp25, mmp28, mmp3, mmp7, mmp8, mmp9, mmp9.2, nln, npepps, pappa, pappa2, phex, prpf8, psmd14, psmd7, rnpep, rnpepl1, stambp,
stambpl1, thop1, tll1, tll2l, trhde, XB5917669, XB5949052, XB990656

Genes annotated directly: enables, IEA; IBA (5):
- ace (angiotensin I converting enzyme)
- ace2 (angiotensin converting enzyme 2)
- eif3h (eukaryotic translation initiation factor 3 subunit H)
- mpnd (MPN domain containing)
- mysm1 (Myb like, SWIRM and MPN domains 1)

Further genes annotated to more specific terms (95):
- accs (1-aminocyclopropane-1-carboxylate synthase homolog (inactive))
- adam21 (ADAM metallopeptidase domain 21)
- afg3l1 (AFG3-like AAA ATPase 1)
- afg3l2 (AFG3-like AAA ATPase 2)
- agbl1 (AGBL carboxypeptidase 1)
- agbl2 (AGBL carboxypeptidase 2)
- agbl3 (AGBL carboxypeptidase 3)
- agbl4 (AGBL carboxypeptidase 4)
- agbl5 (AGBL carboxypeptidase 5)
- agtpbp1 (ATP/GTP binding carboxypeptidase 1)
- atp23 (ATP23 metallopeptidase and ATP synthase assembly factor homolog)
- bend5 (BEN domain containing 5)
- cirop (ciliated left-right organizer metallopeptidase)
- cndp1 (carnosine dipeptidase 1 (metallopeptidase M20 family))
- cndp2 (CNDP dipeptidase 2 (metallopeptidase M20 family))
- cpa1 (carboxypeptidase A1)
- cpa3 (carboxypeptidase A3)
- cpa6 (carboxypeptidase A6)
- cpb1 (carboxypeptidase B1)
- cpb2 (carboxypeptidase B2)
- cpd (carboxypeptidase D)
- cpe (carboxypeptidase E)
- cpm (carboxypeptidase M)
- cpn1 (carboxypeptidase N subunit 1)
- cpo (carboxypeptidase O gene 1)
- cpo.2 (carboxypeptidase O gene 2)
- cpo.4 (carboxypeptidase O gene 4)
- cpq (carboxypeptidase Q)
- cpxm1 (carboxypeptidase X (M14 family), member 1)
- cpxm2 (carboxypeptidase X (M14 family), member 2)
- cpz (carboxypeptidase Z)
- darmin (darmin)
- dpep1 (dipeptidase 1)
- dpep2 (dipeptidase 2)
- ermp1 (endoplasmic reticulum metallopeptidase 1)
- folh1 (folate hydrolase (prostate-specific membrane antigen) 1)
- ide (insulin degrading enzyme)
- klf7 (KLF transcription factor 7)
- lap3 (leucine aminopeptidase 3)
- lmln (leishmanolysin like (metallopeptidase M8 family))
- LOC100485137 (sprT-like domain-containing protein Spartan)
- LOC100486640
- LOC100489361
- LOC100489893 (sprT-like domain-containing protein Spartan)
- LOC100490068 (sprT-like domain-containing protein Spartan)
- LOC100490370 (carboxypeptidase O)
- LOC100497845 (ADAMTS-like protein 2)
- LOC100498470 (sprT-like domain-containing protein Spartan)
- LOC101732075
- LOC101732098 (sprT-like domain-containing protein Spartan)
- LOC101732851 (sprT-like domain-containing protein Spartan)
- LOC101732909 (sprT-like domain-containing protein Spartan)
- LOC101733166 (sprT-like domain-containing protein Spartan)
- LOC105947369 (mast cell carboxypeptidase A)
- LOC105948377 (sprT-like domain-containing protein Spartan)
- LOC105948379 (sprT-like domain-containing protein Spartan)
- LOC116407532 (sprT-like domain-containing protein Spartan)
- LOC116407533 (sprT-like domain-containing protein Spartan)
- LOC116407534 (sprT-like domain-containing protein Spartan)
- LOC116407689 (sprT-like domain-containing protein Spartan)
- LOC116407743 (sprT-like domain-containing protein Spartan)
- LOC116407805 (sprT-like domain-containing protein Spartan)
- LOC116407963 (sprT-like domain-containing protein Spartan)
- LOC116407964 (sprT-like domain-containing protein Spartan)
- LOC116408069 (sprT-like domain-containing protein Spartan)
- LOC116408078 (sprT-like domain-containing protein Spartan)
- LOC116408710 (sprT-like domain-containing protein Spartan)
- LOC116408712 (sprT-like domain-containing protein Spartan)
- LOC116409544 (zinc metalloproteinase-disintegrin-like bothrojarin-1)
- mbtps2 (membrane bound transcription factor peptidase, site 2)
- metap1 (methionyl aminopeptidase 1)
- metap1d (methionyl aminopeptidase type 1D (mitochondrial))
- metap2 (methionyl aminopeptidase 2)
- naalad2 (N-acetylated alpha-linked acidic dipeptidase 2)
- npepl1 (aminopeptidase like 1)
- nrdc (nardilysin convertase)
- oma1 (OMA1 zinc metallopeptidase)
- pepd (peptidase D)
- pitrm1 (pitrilysin metallopeptidase 1)
- pmpca (peptidase (mitochondrial processing) alpha)
- pmpcb (peptidase (mitochondrial processing) beta)
- rce1 (Ras converting CAAX endopeptidase 1)
- spg7 (spastic paraplegia 7 (pure and complicated autosomal recessive))
- sprtn (SprT-like N-terminal domain)
- sprtnl2 (SprT-like N-terminal domain like gene 2)
- trabd2a (TraB domain containing 2A)
- trabd2b (Trab domain containing 2B)
- XB22065613 (provisional ortholog of SprT-like N-terminal domain)
- XB29208853 (hatching enzyme/asticin-like metalloendopeptidase family member gene 1)
- xpnpep1 (X-prolyl aminopeptidase 1)
- xpnpep2 (X-prolyl aminopeptidase (aminopeptidase P) 2, membrane-bound)
- xpnpep3 (X-prolyl aminopeptidase 3, mitochondrial)
- ybey (ybeY metalloendoribonuclease)
- yme1l1 (YME1 like 1 ATPase)
- zmpste24 (zinc metallopeptidase STE24)
